Organism: Homo sapiens
Source: Harmonizome dataset GeneRIF Biological Term Annotations
Set type: biological term
Association: gene-biological term associations from literature-supported statements describing functions of genes
Measurement: association by literature curation

Genes (25):
LY96, SFTPA1, CD47, EGF, COL2A1, SPD3, SFTPA2, MUC1, IFNG, SFTPD, SFTPB, HMOX1, IL13, SCGB1A1, CCL2, HOXD13, SIRPA, SNCA, LEP, MMP9, COMT, A2M, LAIR1, DCN, CD4

Set: spd
